GO term: peptidyl-proline dioxygenase activity
Species: Gallus gallus
Database: Gene Ontology annotations
Description: Catalysis of the reaction: peptidyl L-proline + 2-oxoglutarate + O2 = peptidyl hydroxy-L-proline + succinate + CO2.
Identifier: GO:0031543
Parent terms: is a 2-oxoglutarate-dependent dioxygenase activity; is a catalytic activity, acting on a protein
Child terms with annotated genes: procollagen-proline dioxygenase activity (7); peptidyl-proline 3-dioxygenase activity (4); peptidyl-proline 4-dioxygenase activity (7)
Aspect: molecular function
Evidence codes: IBA biological aspect of ancestor; IEA electronic annotation

Genes annotated directly (1):
- OGFOD1 (2-oxoglutarate and iron dependent oxygenase domain containing 1): enables, IBA; IEA

Further genes annotated to more specific terms (10):
- EGLN1 (egl-9 family hypoxia inducible factor 1)
- EGLN3 (egl-9 family hypoxia inducible factor 3)
- P3H1 (prolyl 3-hydroxylase 1)
- P3H2 (prolyl 3-hydroxylase 2)
- P3H3 (prolyl 3-hydroxylase 3)
- P4HA1 (prolyl 4-hydroxylase subunit alpha 1)
- P4HA2 (prolyl 4-hydroxylase subunit alpha 2)
- P4HA3 (prolyl 4-hydroxylase subunit alpha 3)
- P4HB (prolyl 4-hydroxylase subunit beta)
- P4HTM (prolyl 4-hydroxylase, transmembrane)
